Gene list: TG(22:1(13Z)/14:0/18:3(9Z,12Z,15Z))
Species: Homo sapiens
Database: Harmonizome dataset HMDB Metabolites of Enzymes
Link: http://www.hmdb.ca/metabolites/HMDB51418
Set type: metabolite
Association: protein-metabolite associations by manual literature curation
Measurement: association by literature curation

Genes (34):
APOA1, APOA4, APOA5, APOB, APOC3, APOE, CD36, CEL, CES1, CETP, CPT1A, CPT1B, CPT2, DGAT1, DGAT2, LIPA, LIPC, LIPE, LIPF, LIPG, LPL, MGLL, MOGAT1, MOGAT2, MOGAT3,
MTTP, P4HB, PLB1, PNLIP, PNLIPRP1, PNLIPRP2, PNPLA3, PNPLA4, SLC27A1
